positive regulation of smooth muscle contraction (GO:0045987)
Homo sapiens, miEAA, GO Annotations indirect mature

microRNAs (252):
hsa-miR-4317, hsa-miR-4529-3p, hsa-miR-20a-5p, hsa-miR-6864-5p, hsa-let-7a-5p, hsa-miR-659-3p, hsa-miR-3664-3p, hsa-miR-548ap-3p, hsa-miR-4706, hsa-miR-877-3p, hsa-miR-2115-5p, hsa-miR-1294, hsa-miR-6124, hsa-miR-382-5p, hsa-miR-3116, hsa-miR-4756-5p, hsa-miR-2682-3p, hsa-miR-5698, hsa-miR-335-5p, hsa-miR-6804-3p, hsa-miR-675-5p, hsa-miR-548t-3p, hsa-miR-4691-5p, hsa-miR-4739, hsa-miR-4793-3p,
hsa-miR-3148, hsa-miR-7106-3p, hsa-miR-711, hsa-miR-642a-5p, hsa-miR-548h-3p, hsa-miR-4520-2-3p, hsa-miR-6870-5p, hsa-miR-3915, hsa-miR-4740-3p, hsa-miR-186-3p, hsa-miR-4519, hsa-miR-520d-5p, hsa-miR-3126-5p, hsa-miR-526b-3p, hsa-miR-7111-5p, hsa-miR-340-5p, hsa-miR-6784-3p, hsa-miR-6727-3p, hsa-miR-4768-5p, hsa-miR-96-5p, hsa-miR-7515, hsa-miR-200a-3p, hsa-miR-9-5p, hsa-miR-4497, hsa-miR-338-5p,
hsa-miR-940, hsa-miR-1236-3p, hsa-miR-6890-3p, hsa-miR-6843-3p, hsa-miR-3646, hsa-miR-524-5p, hsa-miR-548bb-3p, hsa-miR-93-5p, hsa-miR-5571-5p, hsa-miR-7703, hsa-miR-6833-3p, hsa-miR-548ah-5p, hsa-miR-6747-3p, hsa-miR-124-3p, hsa-miR-6892-3p, hsa-miR-6127, hsa-miR-627-3p, hsa-miR-211-5p, hsa-miR-1193, hsa-miR-6130, hsa-miR-1470, hsa-miR-4796-3p, hsa-miR-548as-3p, hsa-miR-125b-5p, hsa-miR-4659b-3p,
hsa-miR-215-5p, hsa-miR-1178-3p, hsa-miR-3662, hsa-miR-26b-5p, hsa-miR-6867-3p, hsa-miR-506-3p, hsa-miR-192-5p, hsa-miR-3124-3p, hsa-miR-4640-3p, hsa-miR-1976, hsa-miR-4768-3p, hsa-miR-6739-5p, hsa-miR-335-3p, hsa-miR-4443, hsa-miR-4478, hsa-miR-6808-5p, hsa-miR-548ac, hsa-miR-6880-5p, hsa-miR-3185, hsa-miR-660-5p, hsa-miR-6875-3p, hsa-miR-320a-3p, hsa-miR-483-3p, hsa-miR-7162-5p, hsa-miR-4713-5p,
hsa-miR-548c-3p, hsa-miR-516a-3p, hsa-miR-7113-3p, hsa-miR-378a-5p, hsa-miR-661, hsa-miR-6778-3p, hsa-miR-5006-3p, hsa-miR-519d-3p, hsa-miR-6749-3p, hsa-miR-5591-3p, hsa-miR-515-3p, hsa-miR-484, hsa-miR-516b-3p, hsa-miR-623, hsa-miR-650, hsa-miR-4652-3p, hsa-miR-185-5p, hsa-miR-3943, hsa-miR-4293, hsa-miR-3160-3p, hsa-miR-6781-3p, hsa-miR-6731-5p, hsa-miR-4755-5p, hsa-miR-106a-5p, hsa-miR-3074-5p,
hsa-miR-145-5p, hsa-miR-510-5p, hsa-miR-3175, hsa-miR-3667-5p, hsa-miR-6875-5p, hsa-miR-6769b-3p, hsa-miR-3612, hsa-miR-3139, hsa-miR-122-5p, hsa-miR-331-3p, hsa-miR-3179, hsa-miR-4433a-3p, hsa-miR-6823-5p, hsa-miR-1238-3p, hsa-miR-4666a-3p, hsa-miR-1908-5p, hsa-miR-7847-3p, hsa-miR-4716-3p, hsa-miR-20b-5p, hsa-miR-4778-5p, hsa-miR-4659a-3p, hsa-miR-4729, hsa-miR-4510, hsa-miR-6511a-3p, hsa-miR-6893-5p,
hsa-miR-6790-3p, hsa-miR-4722-3p, hsa-miR-1827, hsa-miR-324-3p, hsa-miR-548z, hsa-miR-34a-5p, hsa-miR-6834-5p, hsa-miR-4685-3p, hsa-miR-92a-3p, hsa-miR-1227-3p, hsa-miR-4302, hsa-miR-3928-3p, hsa-miR-2467-5p, hsa-miR-4753-3p, hsa-miR-6809-3p, hsa-miR-663a, hsa-miR-4514, hsa-miR-363-5p, hsa-miR-1321, hsa-miR-106b-5p, hsa-miR-6511b-3p, hsa-miR-6515-3p, hsa-miR-3182, hsa-miR-6802-3p, hsa-miR-2276-5p,
hsa-miR-5088-3p, hsa-miR-708-5p, hsa-miR-495-5p, hsa-miR-4667-3p, hsa-miR-141-5p, hsa-miR-204-5p, hsa-miR-150-5p, hsa-miR-6129, hsa-miR-6848-3p, hsa-miR-4723-5p, hsa-miR-6862-3p, hsa-miR-1-3p, hsa-miR-1178-5p, hsa-miR-6884-5p, hsa-miR-6798-3p, hsa-miR-6821-3p, hsa-miR-448, hsa-miR-101-3p, hsa-miR-18a-3p, hsa-miR-6499-3p, hsa-miR-6745, hsa-miR-4316, hsa-miR-7154-3p, hsa-let-7i-3p, hsa-miR-4252,
hsa-miR-6847-3p, hsa-miR-6792-3p, hsa-miR-744-5p, hsa-miR-4287, hsa-miR-1229-3p, hsa-miR-6133, hsa-miR-4520-3p, hsa-miR-3183, hsa-miR-548d-3p, hsa-miR-6794-5p, hsa-miR-629-3p, hsa-miR-483-5p, hsa-miR-6733-5p, hsa-miR-4723-3p, hsa-miR-3613-3p, hsa-miR-5696, hsa-miR-153-3p, hsa-miR-6787-5p, hsa-miR-3659, hsa-miR-542-3p, hsa-miR-640, hsa-miR-512-5p, hsa-miR-548at-3p, hsa-miR-665, hsa-miR-7850-5p,
hsa-miR-485-5p, hsa-miR-4692, hsa-miR-548ay-3p, hsa-miR-607, hsa-miR-3163, hsa-miR-8085, hsa-miR-3929, hsa-miR-130b-5p, hsa-miR-28-5p, hsa-miR-33b-3p, hsa-miR-6832-3p, hsa-miR-3927-5p, hsa-miR-4778-3p, hsa-miR-4749-5p, hsa-miR-4469, hsa-miR-3978, hsa-miR-4466, hsa-miR-6742-3p, hsa-miR-519e-3p, hsa-miR-17-5p, hsa-miR-6846-3p, hsa-miR-3609, hsa-miR-7160-5p, hsa-miR-6780a-3p, hsa-miR-548aa,
hsa-miR-3691-3p, hsa-miR-3153
